Organism: Xenopus tropicalis
Source: Gene Ontology annotations
Aspect: biological process
Evidence codes: ISS sequence or structural similarity

Genes annotated directly (1):
- aurkb (aurora kinase B): acts upstream of or within, ISS

GO term: mitotic sister chromatid biorientation
The mitotic cell cycle process in which sister chromatids establish stable, end-on attachments to the plus ends of microtubules emanating from opposite spindle poles, oriented such that separation can proceed. This is the final step in metaphase plate congression.
Identifier: GO:1990758
Parent terms: is a sister chromatid biorientation; is a attachment of mitotic spindle microtubules to kinetochore
